# tRNA 5'-end processing

Organism: Arabidopsis thaliana
Source: Gene Ontology annotations
Aspect: biological process
Evidence codes: IBA biological aspect of ancestor

The process in which the 5' end of a pre-tRNA molecule is converted to that of a mature tRNA.

Genes annotated directly (2):
- AT2G32320 (tRNAHis guanylyltransferase): involved in, IBA
- AT2G31580 (tRNAHis guanylyltransferase): involved in, IBA

Further genes annotated to more specific terms (5):
- EMB1687 (ribonuclease P family protein / Rpp14 family protein)
- POP1 (ribonuclease Ps)
- PRORP1 (proteinaceous RNase P 1)
- PRORP2 (proteinaceous RNase P 2)
- PRORP3 (proteinaceous RNase P 3)

Identifier: GO:0099116
Synonyms: tRNA 5' processing
Parent terms: is a RNA 5'-end processing; is a tRNA processing
Child terms with annotated genes: tRNA 5'-leader removal (5)
